Organism: Homo sapiens
Source: Harmonizome dataset GeneSigDB Published Gene Signatures
Set type: PubMedID
Association: gene-PubMedID associations by PubMedID of publication reporting gene signature
Measurement: association by data aggregation

Genes (22):
ANKIB1 ATP6V1F CALCR CALU DLD DPP6 FLNC GALNTL5 GNA12 H6PD LAMB1 LAMB4 LHFPL3 MTAP OPN1SW PRDM1 PRDM2 PRKAG2 PTPRN2 SND1 STRIP2 VPS13D

Gene list: 16484591-Table4
Study: PMID:16484591
Link: http://genesigdb.org/genesigdb/signaturedetail.jsp?signatureId=16484591-Table4
